RVE1 (AT5G17300) (part 4 of 6)
Arabidopsis thaliana, AGRIS AtRegNet

DAP-seq targets, PMID 27203113, continued:
AT5G24390, PnsL4, AT2G28870, AGP26, GASA5, RGF2, AT1G18240, QRT3, AT4G17800, AT3G45750, AT5G27870, AT5G28523, AT5G50115, AT2G36980, AT3G16800, AT1G76878, AT5G47490, SNOR30, AT1G57580, AT5G51080, AT1G51980, AT5G44960, AT2G27775, JAZ1, AT3G43357,
AT5G65220, EMB2756, AT5G10410, AT4G09340, STP1, CIPK4, AT1G62880, AT5G51250, RALFL15, LOX2, CAF1, PIN1AT, NIK2, AT5G13560, AT4G14622, ALDH22A1, AT2G39980, ECH2, AT2G44255, AT1G47980, WRKY18, AT5G42370, BGAL17, LUP1, AT4G27620,
AT3G48970, AT1G08580, SERK1, KCS4, AT5G17730, ILP1, AT4G40070, RIP3, AT2G05753, NAC095, AT1G52770, AT1G11940, PP2-A3, CYP71B19, emb2742, NAC049, GLIP1, AT1G47860, RABA3, AT5G44760, AT2G29679, AT1G26800, AT4G05260, AT4G00070, EXO70E1,
RPK1, DPBF2, PTAC17, AT2G45315, AT4G08956, AGL86, SCL33, EXPA14, AT3G27865, EXPA23, AT3G43330, AT1G23030, AT1G14020, AT4G08262, AT3G32980, RTFL17, ALDH3I1, AT1G36622, AT5G38030, UGT78D2, CTEXP, AT5G13250, AT2G47540, AT5G28515, PSS1,
AT3G15690, AT5G49780, AT2G37960, EMB1467, FD, HCAR, AT5G14680, FDM4, TBL43, SUVR1, SCRL5, CASP, BLH4, AT1G47740, AT3G26800, AT3G01750, TRFL5, AT5G28615, AT2G28540, AT4G30350, AT3G43722, AT1G31940, AT5G54215, SEC15A, ftsh4,
XIH, ARI6, emb2411, AT2G47050, NPC1, bZIP, AT5G10780, AT5G26673, AT2G18670, AT1G37010, AT4G31895, AT3G02860, AT1G32930, AT1G11572, AT2G41450, AT2G38905, AT3G46080, AT1G23240, PAD4, AT5G46560, OVA4, AT5G34870, VDAC3, PIP1;4, scpl23,
AT1G47540, CYP702A6, AT4G40000, AT1G44130, GPX2, SYP124, RIC7, AT3G47650, AT1G51320, AT1G52470, GAD, WRKY33, AT1G02952, SUVH4, AT3G44704, AT2G10710, AT4G23730, SUR1, AT5G56350, AT5G44310, AT3G53330, NTMC2T4, HAI1, AT3G07400, CRB,
AT4G39900, WRKY9, AT2G25980, AT3G13370, AT2G15410, AT2G46630, AT3G43586, AT3G42086, PEL3, AT4G14385, AT3G23330, AT3G32260, AT3G14920, iqd15, AT3G58560, ATHAL3B, AT4G26950, AT1G35510, AT4G30670, AT3G06000, AT1G70030, AT1G60680, RALFL32, EMB2773, PR4,
AT3G33065, AT3G44210, AT1G23560, MIRO2, UMAMIT38, CRK34, OBE2, AT2G38980, EXL7, AT3G44070, AT5G36296, AT2G44370, AT5G53610, BRD4, AT1G59675, AT1G52170, AT2G11820, MYB5, UGT73C7, AT1G62978, AT5G52530, AT4G18380, AT4G05620, AT2G22345, LYM2,
AT5G05657, AT4G08110, AT1G72880, AT2G42660, AT4G32600, AT4G08022, AT4G03920, PP2-B2, AT3G52640, AT5G24230, AT4G22592, AT1G36140, TMN7, RSH4, LNG2, TRN1, AT1G66345, GSTU9, HB18, ANN5, AT1G23205, BOR4, AT2G16560, MYB100, AT1G54200,
AT5G58640, AT1G47813, AT5G24710, AT1G56670, RAD50, AT2G06260, AT1G50730, AT5G39120, PP2-A12, PIP2;4, AT2G41380, AT1G52070, AT5G04700, AT1G18950, AT4G28400, TAG1, AT5G45310, AT1G76510, GPT2, AUF2, AT1G48820, AT3G13430, AT3G14170, AT5G43640, AT5G31685,
AT1G72820, PORA, AT5G42510, AT1G67050, AT2G17785, AT4G04221, ABCC12, AT3G14880, FBS1, STRS2, AT4G30660, AT5G36075, FLA10, AT1G61890, AT3G53080, AT2G14830, AT4G17370, AT3G62710, AT4G10695, AT1G72110, AT5G47000, AT3G20340, AT5G27430, ZFP4, CPK19,
AP3, AT5G22810, IAR4, ATCRT1, AT1G26730, PAP10, AT4G11340, AT2G25355, TMK1, SYP41, NAC028, AT5G57950, ROL5, AT5G22200, AT5G53620, AT3G18770, TRM10, AT2G38995, AT1G24650, AT3G31970, AT5G38570, FEI1, AT1G62970, PRN, AT2G17920,
AT4G08874, AT3G58795, AT5G38700, AT5G43930, AT3G15640, PDF1.4, AT1G47578, GC4, AT4G20820, CAK4, CLE12, VFB2, AT2G32795, AT5G36100, MYB16, AT3G07270, CDPK1, CB5-D, MYB29, AT5G28220, ADNT1, AT1G48490, SPL10, AT5G61890, AT2G02210,
AT2G16592, AT3G24680, MES16, AT4G12070, AT1G37057, AT5G20370, ATSYTF, AT3G05610, AT3G03272, AT4G10680, AT1G35200, CAX2, AT1G55175, AT3G04180, AT4G07803, CYL1, AT5G20950, AT3G44035, AT5G23212, AT3G17720, RPN1A, AT5G23027, MYB104, AT2G05845, ATLP-1,
AT5G28940, AT5G58120, AT5G13130, HPR3, AT3G05160, AT1G16950, AT3G33103, AT3G60286, PHF1, AT5G62130, AT2G15045, AT2G43620, AT1G73510, MSL2, AHA10, AT2G40510, AT1G07270, AT1G29360, AT3G60613, UGT75B2, ARK2, AT2G07760, AT1G75620, AT1G30945, AT1G03610,
AT2G25320, ERMO2, AT3G02910, SLP3, AT4G36590, AT5G36990, KRP6, AT5G41050, SRF4, NDT2, AT5G37650, AT3G62160, AT3G55677, AT1G55710, AT3G32176, SSL1, MAX2, AT1G56090, AT1G03010, AT1G79470, AT1G77600, AT3G13700, GA20OX2, AT5G44010, AT3G45256,
AT2G16420, PUP3, AT4G11210, SNAP33, AT4G04315, AT5G39840, AT1G03760, AT3G12977, AT1G34400, AT1G80870, ABCG39, AT5G55855, AT1G10660, AT3G21940, MIR166c, BRI1, AT5G23380, LCR4, HDG3, AT5G37310, AT1G55390, AT2G25200, AT5G54569, IGMT2, AT4G17080,
SDG21, AT4G30072, LCR53, AT1G34510, HXK1, AT3G09020, EXT12, WRKY67, ATMIN7, EIN2, AT5G35796, LAS, DOT5, AT3G43200, AT5G54560, AL5, AT5G03580, AT3G31900, AT1G28140, BCA4, CESA6, NSP1, AT5G59305, AT1G51290, EMB2016,
GCT, AT4G36840, AT4G35160, AT2G40113, AT3G01950, PFA-DSP1, AT3G42430, AT1G58235, CAMBP25, AT3G17560, AT1G34100, AT3G23300, AT4G11180, AT1G70250, AT5G27770, AT5G51740, AT5G24155, AT4G08871, AT3G18720, PRA1.E, AT5G55270, AT2G28625, AT4G16105, AT3G11825, AT5G50290,
AT4G08406, AT1G18700, AT1G28990, PPCK1, AT3G01202, AT5G42053, AT3G61260, AT3G59440, TPS4, AT4G03820, HKL3, AT1G76520, AT3G43710, AT2G30530, DAR6, AT5G63170, AT5G07710, AT1G47450, AT1G44707, AT2G27935, AT1G08530, MLO6, AT1G21940, AT2G35470, AT2G13975,
UBP12, AT5G49760, AT1G68905, SDE3, NCED9, MYB88, ILL1, ACS8, CPL2, MYB82, EXPA10, PAO1, AT3G47836, MAPKKK15, MAKR1, AT2G03505, AT3G59940, AT4G13600, PRA1.F1, ARF1A1C, AT1G49980, AT1G77530, SUP, AT4G09644, AT5G53775,
AT5G09620, AT4G23820, ZIFL2, TUA4, AT4G05475, IAA9, AT1G36260, AT2G14190, CRF9, GSR2, AT3G06970, AT3G14200, AT5G43535, AT5G46010, AT4G12617, NGA4, AT1G77310, AT1G51210, AT5G20060, FMO1, MIR397b, AT5G57330, LRL1, LYK3, AT5G25840,
iPGAM1, AT5G28950, AGC2-1, AT4G13000, AT4G19780, AT4G05087, AT2G30740, AT1G29080, AT5G19095, AT3G22850, AT2G19010, LPR2, AT3G55735, AT4G15040, CYP702A3, TTL1, AT1G51300, AT3G16580, AT1G11990, AT5G19165, CLT3, AT1G38149, AT1G49050, AT1G08940, UMAMIT14,
AT1G80440, AT4G21740, AT1G62950, AT5G37072, AT2G03130, AT4G37190, AT2G13180, PnsB5, AT2G11420, AT5G42232, AT3G11180, AT4G04390, AT3G27600, PAP21, AT5G34905, AT2G34460, AT4G07950, RAN1, EIF3B-2, AT4G36270, AT1G15600, AT5G45530, GA20OX3, NIK1, AT4G24050,
AT4G36550, DIC3, AT5G50010, HIPP21, AT1G64405, AT5G28820, AT2G26720, AT1G04670, AT2G46540, AT2G04860, AT1G18980, CTC1, AT5G28495, AT2G40250, AT1G23052, AT3G57780, AT4G26550, AT5G59790, TOE3, AT1G34042, AT1G06420, AT4G39270, ARF2, SCRL9, NPG1,
AT4G15715, NHX2, AT5G59080, AT4G00895, AT4G04820, AT1G43777, SDH7, AT2G29070, AT3G28850, AT1G65120, MGP3, CcdA, AT4G09850, AT1G73602, AT2G47850, XTH30, MYB95, AT1G67635, AT1G35940, AT2G16365, AT4G01460, AT5G65100, AT1G54590, AT3G59570, EMB2816,
EMB1241, AT1G49900, AT2G41670, AT5G44500, AT1G63040, RR12, PAH2, AT1G64590, AT1G36690, AT3G43750, AT3G20720, AT3G30778, AT3G06962, AT4G23590, FUT3, AT2G17910, AT1G33860, AMSH3, RNR2A, FIP1, AT2G02610, AT4G16180, AT1G05290, AT4G26940, AT1G22110,
RALFL28, AT1G51175, ASA1, AT1G34770, AT1G50780, AIG1, CAB2, EXO70H7, AT1G72480, ABCG1, AT3G42922, NKS1, AT2G30990, AT5G19890, CBF2, ABCI13, MLO9, OBP4, AT5G25270, EXPA11, AT5G19172, AT5G02940, AT1G08032, CRT1a, AT1G59790,
AT5G11070, AT2G34730, AT1G24000, BRG2, AT1G31540, GPP1, PNC2, AT1G61080, MDP40, AT2G01422, AT2G07660, AT1G55210, AT3G24332, AT3G58570, AT2G06780, AT3G26605, AT3G22910, AT4G00585, RHD2, AT5G06120, RTFL2, CAT2, CYCT1;1, AT4G08053, AT2G20635,
AT1G62695, AT2G11235, LTP4, AT3G59080, AT2G27500, AT3G30150, RD19, AT4G22730, GulLO5, LCR43, RALF23, AT4G04632, AT5G63520, AT1G50950, AT3G54100, AT3G20885, AT3G19620, WOX12, AT1G55000, AT1G23700, AT5G51310, SYN4, AT5G01460, SKS6, AT1G68270,
AT2G15630, AT3G43980, AT3G59630, AT3G46345, AT5G35052, AT1G42420, FH19, AT3G47965, AT1G48170, AT3G12835, GH9C3, AT5G49100, MIR156f, NAC6, AT1G69050, AT4G05585, AT4G00890, AT4G15160, AT3G03360, AT4G00700, AT2G07520, ATPMEPCRB, AT4G14020, AT1G32763, AT1G43765,
NMD3, AT2G19460, SKIP2, EULS3, PRT6, AT3G29785, ALMT6, AT4G09012, MAML-4, AT1G23390, AT5G18407, CF9, RLM1, RABA2c, AT1G60830, AT3G32975, AT5G32800, NAC094, AT3G21380, AT2G31930, AT4G16810, AT1G27670, PHB4, APRL6, VHA-A,
SBT4.13, AT2G02640, CCB4, AT3G50880, AT1G72500, CYP71B35, AT1G12663, AT5G31807, ACHT2, SPT1, AT3G11402, AT5G45510, AT4G09875, AT3G46410, CASP3, AT1G02620, CSY3, AT3G30685, AT3G05640, PDF1.2c, AT3G29618, CYP71B20, AT1G27420, XRCC4, Hsp70-2,
AT1G43140, AT1G44830, GRF3, AT4G07812, AT1G04660, AT1G80500, AT5G53135, RALFL29, CBF4, AT5G50450, AT5G12323, ATXR2, AT2G26800, AT5G06350, AT3G43521, AT4G09500, AGP9, HSF4, AT4G27657, AT1G21395, AT2G47210, AT3G58330, AT2G17540, PRK2A, ROC3,
ATA27, AT1G30960, AT4G38010, AT1G11360, TLP11, AT3G44830, AT3G20155, SDR2, AGL36, AT4G05230, AT2G24692, AT2G25482, ARA1, NIT2, AT4G34780, MYB39, AT3G28280, AT5G35608, ARL2, AT1G31355, ELP1, AT2G04035, PMAT2, AT3G03170, YUC7,
AT2G39500, AT1G63480, AGL102, AT4G08520, AT5G26090, SULTR1;2, PHT1;8, SCRL14, AT1G28002, AT3G52800, AT1G20750, AT3G27328, AT1G72530, AT2G06906, AT1G03590, AT2G11410, AT1G17010, SWEET13, MBD02, ENODL16, PIL2, AT3G57680, AT3G16180, VEP1, AT3G07950,
AT3G42316, AT5G59670, AT1G45207, AT1G30470, SAG20, YAB2, AT3G23480, Cand1, AT5G40340, AT4G32470, LUP5, AT5G04730, AT4G30450, AT2G39440, AT5G20000, AT2G23860, AT5G02230, AT5G64735, ABF1, AT1G50280, PLC8, AT3G56130, AT3G13910, AT4G12810, EXPA13,
AT1G79630, SPDS1, AT5G25970, AT1G05805, AT3G55190, AT1G65940, AT5G19480, AT4G08602, CLE27, AT1G20250, AT3G20530, AT1G20735, AT1G56423, CIP111, AT2G03980, UPP, AT1G72190, EDA2, AT1G33813, AT3G42835, AT2G44010, AT5G46645, WOX7, MYB102, AT1G68240,
AT2G24834, AT1G03720, Rap2.6L, AT5G39471, CKB4, AT1G78260, AT1G29650, LCR49, NEET, AT5G22590, UMAMIT22, LCR56, AT2G45380, AT1G70010, AT4G09649, AT1G72410, AGL41, AT4G39780, AT3G22053, AT5G38550, AT5G25560, ESR1, AT4G32820, SAC8, AT2G03650,
AT2G40420, AT3G25013, EXL4, AT1G61260, AT1G35461, AT1G30300, AT3G18680, AT3G43005, AT3G28530, EMB1674, WRKY49, AT3G45775, ABCC15, AT5G46875, AT2G12935, AT3G13240, GRP5, APC2, MYB12, RLP23, AT2G18560, VFB1, MES18, NAC085, AT1G48070,
DREB1A, STOP1, AT1G23950, AT3G11590, AT1G45140, LOV1, MIR396a, AT1G58230, AT1G08125, KCS8, GolS5, AT1G20550, AT5G14920, MLO10, AT4G06644, AT1G24090, NPU, AT2G06020, AT5G62560, AT4G06489, AT2G35612, DIN2, AT3G09505, ATZW10, AT5G46450,
AT2G43535, AT5G46310, AT5G24430, AT5G24316, AT1G25550, RBOH F, AT3G15410, PUT5, AT5G38380, AT3G11680, ATOZI1, GUN5, AT3G09915, AT4G27890, AT5G63990, AT4G35610, emb1187, AT4G09880, VAMP726, SPL14, AT5G39473, AT3G61571, AT3G33148, AT3G29769, TPS1,
CYP79C2, AT1G53040, AT3G05152, AT2G19250, UBQ6, AT4G25940, BST1, IPT1, AT3G50590, EDA6, LYM1, AT1G28850, AT4G01455, AT3G50625, AT2G15770, JASON, ARI5, AT1G12440, AT1G58310, AT1G04770, CHX21, OTC, AT3G51570, AT3G33169, AT5G35926,
AT1G21150, RH1, CCR3, LPP2, PBP1, AT2G44735, ZCF37, AT3G18760, ATSK12, ADL6, AT5G44840, AXR3, ELI3-2, AT3G27930, HAI2, AT1G29290, AT1G43600, AT2G02680, AT4G04692, AT1G21770, AT2G43670, MIR164c, COR27, AT3G07930, PGL1,
AT5G54540, AAP4, AT1G29160, CDC6, AT4G36245, AT2G37478, AT4G19925, ELO3, AT4G13990, AT2G14550, TIR1, MIR447b, AT1G01980, AT4G13470, AT1G17310, AT2G42340, AT5G38310, AT5G58660, FD3, AT4G16720, TRX2, AT3G43571, AT5G17090, AT4G04410, AT4G23720,
AT3G23633, AT4G18540, scpl48, AT3G57540, PYL6, MIR414, RTFL16, AT5G37160, AT3G55890, AT5G37476, MYB92, AT2G26940, LINC2, ATI1, scpl20, AT1G78070, SWEET7, FUT13, SEX4, Prx37, AT2G41980, AT3G43660, AT2G40260, AT4G23432, AT4G16070,
AT3G06840, AT1G42450, AT1G18810, AT5G40316, AT1G67460, CYCA2;3, AT3G32050, AT1G30340, AT3G56085, AT4G04940, AT3G49305, AT3G43960, AT3G07565, AT5G13030, AT5G22150, AT3G28940, AT2G42490, AT5G32610, GH9A1, MEE39, AT4G01910, AT2G45460, AT4G36510, AT1G22580, CPSF100,
AT5G01750, AT5G59260, AT4G15563, AT3G50520, AT1G20530, AT1G43020, UGT88A1, AT3G44180, AT5G38930, AT5G28300, AT2G26360, AT3G04760, AT1G06590, AT3G45830, MYB28, AlaAT1, AT3G25990, AT1G53610, AT1G43502, AT5G47130, SAD2, AT3G53990, AT5G39095, AT4G18282, AT5G54045,
GTE7, AT4G38760, CYP706A6, AT1G21050, ABCC8, CIP8, AT5G07310, AT1G60900, EMB1444, SAHH2, GHS1, AT4G08850, AT1G07940, AT4G15980, AT2G35384, DEX1, CYCD3;3, QWRF7, AT4G18975, AT1G68390, VIP1, AT1G33190, AT3G27570, EDA30, AT4G31880,
CYP77A9, MYB2, AT5G63640, AT4G27052, TPPJ, AT4G11642, AT5G19860, AT3G54925, AT3G53680, PIE1, AT5G20200, MPK15, ELF3, AT5G49120, AT1G62240, AT3G15578, AT2G39410, ARI1, AT4G17616, AT3G15220, AT4G11985, ACBP6, AT5G26730, AT2G13116, AT2G31010,
AT2G21905, AT2G11600, LPPepsilon2, TBL3, HTA12, MEE31, CYP709B1, AT3G18150, AT1G63200, COBL2, AT2G05670, AT1G66760, AT4G09890, AT1G53820, AT1G06515, TPR1, AT5G45973, SYP72, AIL6, SUFE2, AT5G35140, LCR72, AT1G24440, AT3G25720, AT3G45242,
CYSA, AT3G29470, AT5G22480, AT4G26630, SOL1, AT2G40280, ACAT2, AT5G07410, ACA4, AT1G21610, CYCD5;1, ICL, AT1G23300, AT4G18250, AT3G32047, PLDEPSILON, TIP1, AT5G16360, AT5G23460, AT3G15534, EMB2775, AT4G01860, AT4G13630, AT4G06493, AT3G31365,
AT2G34315, AT4G03870, AT5G23240, CYP716A2, LUH, AT5G59190, EICBP.B, AT5G64342, AT4G29110, AT3G44940, AT1G27660, AT2G17680, CML43, AT2G03932, AT4G08780, AT1G46336, AT3G22440, AT2G32470, WOX4, VIP4, AT4G14695, AT3G14410, AT3G22560, AT3G47920, AT5G59630,
SIP1;2, IAA14, AT1G43245, SPA1, AT3G14490, AT5G01200, MIR157a, AT5G59360, AT3G29077, AT3G62450, TIP2, CAX5, AT3G60090, AT5G62240, AT3G01961, EFE, GATL2, AT2G21010, AT3G13270, AT1G19000, AT5G64450, AT1G20132, AT3G27880, AT2G37020, AT1G76610,
CBL1, NDL2, AT1G29060, AT1G58590, AT2G45412, AT5G40140, AGO6, AT3G60920, ANT1, AT1G23690, KUP5, AT1G56620, AT4G05583, MIR847, AT2G18340, AT1G33030, AT2G04034, AT1G15490, AT3G30460, AUG4, AT4G36190, AT3G32060, AT3G47550, AT3G27999, AT3G12830,
AT2G22122, UBC1, JMJD5, AT5G06210, AT3G12915, AT3G50570, AT4G11930, AT2G24760, AT2G15128, KNAT3, WAK5, SPY, AT2G39000, DHDPS2, SAC3B, AT2G28580, AT4G36700, AT3G07730, AT1G60480, AT3G48195, AT5G13340, AT4G08134, AT5G61950, AT1G55100, BZO2H3,
AT3G02120, AtIPCS2, AT3G50710, AT3G59670, AT3G30122, AT1G55340, AT1G71528, AT3G29772, AT1G15015, ARA6, AT4G05150, AT5G64540, AT2G43150, AT3G59480, RLP19, KCO3, AT3G14500, MYB20, AT2G06390, PLP9, ECA3, AT5G48110, HEMA1, AT2G38990, AT5G15802,
AT3G30841, CRF11, AT3G21410, AT2G06090, HAM1, AT5G56050, AT4G34760, AT3G43850, AT5G03700, AT2G19060, RHA2A, AT5G15520, MMD1, AT1G44085, AT3G60340, ACD32.1, HVA22H, CIPK19, RGXT3, AT3G61962, PDE337, AT4G26410, CLE16, AT2G32820, EMB2788,
CKA2, AT4G08875, AT3G62820, CYCD6;1, AT3G27883, AT4G06748, AT5G61910, XIB, AT5G40490, EXPA6, AT5G12960, KAT3, STP14, NEK1, BGLU10, C2, CYP76C4, AT4G26650, AT4G23680, AT2G21237, AT5G22700, AT3G57010, MIR863, NAC019, AT4G07425,
AT1G16670, AT2G40240, KIN2, SEOR1, AT1G12630, PHS1, XERICO, AT2G13280, AT5G49448, RS40, ALMT1, UGT85A7, AT3G15536, AT1G24480, AT4G11393, AT5G66010, IBR10, AT3G24210, SWEET10, AT4G21445, AT5G36280, AT4G32380, PSAL, AT1G26130, AT3G47240,
AT5G33300, AT5G64400, AT5G04310, AT3G53365, WRKY65, AT2G40620, FIP37, AGL95, AT5G20030, PLL2, AT5G36297, AT2G13710, AT3G12930, CRY1, PIRL2, TOM1, CLE11, AT5G14030, AT1G20890, MST1, AT3G25660, AT5G51840, AT1G19170, AT1G71680, AT2G12475,
MYB107, AT1G75394, EXO70F1, MYB24, SCRL16, AT4G02610, AT4G17720, NIR1, MYB121, AT4G24973, SUS3, AT5G60260, AT5G05370, AT1G11160, AT5G15030, AT1G69210, MEE16, AT3G23060, ABCE2, CYP705A1, AT1G24600, OLEO3, AT3G42380, AT3G28640, XIE,
AT3G57470, SBT3.5, AT2G32240, AT1G60580, CYP71B3, AT2G31390, MAB1, AT5G03380, AT1G25422, AT1G30190, CLE26, AT5G44578, AT5G50111, CYP93D1, AT4G11385, PDF1.3, OLI2, AT4G31115, AT4G10440, AT3G60320, LBD11, AT3G42600, AT2G34480, HB-8, PUB39,
AT3G22415, AT1G42700, AT1G52415, AT4G08420, AT1G67690, TRE1, HBP5, ERF110, AT1G04990, ABCA2, PFA-DSP2, AT1G77330, AT5G48310, AT2G15017, AT2G04045, AT1G54880, AT3G59020, AT1G19370, NAP5, AT4G33960, AT3G58690, HCC1, AT5G61190, AT5G64850, AT1G35150,
AT1G26940, AT1G36620, AT1G67105, AT3G31960, SR1, AT5G43710, AT5G32471, AT2G30730, AT4G27885, NGA3, BGLU19, AT3G15040, AT3G33025, SUT4, AT3G47180, AT4G15460, AT2G25687, AT2G18070, PYL2, AT5G57126, AT3G53810, ZFN2, HDG9, MES9, MBD7,
MIR858a, AT3G21140, AT2G27780, WOX14, AT2G39540, SUVH9, AT5G63070, AT4G18940, AT1G68185, AT5G57625, AT5G25280, GH3.1, AT3G43315, AT1G69760, AT3G12030, DND1, AT4G07720, AT5G35555, AT3G55573, AT3G53840, AT3G25430, AT3G63380, AT5G11310, PP2-A8, AT1G11330,
AT5G05020, AT5G25420, AGP12, SS4, CSLD6, G6PD6, AT4G28770, AT1G50650, AT5G52055, AT5G57410, RMI1, AT1G36927, EGL3, AAT1, TOC159, AT1G69680, NS1, AT4G08550, GN, AT4G10820, EXO70D1, HSFA3, AT3G44783, AT5G41774, AT4G22560,
AT1G35840, AT5G63340, AT1G72510, AT5G26600, AT5G24200, AT3G42721, AT3G42656, AT1G13448, AT3G14820, UMAMIT10, PELPK1, AT5G49680, AT1G73920, BG3, BAG4, ACL5, AT4G22760, AT1G56530, SOT16, AT3G60200, AT1G11230, AT1G16650, AT3G27100, AT2G37110, cPT5,
ICK6, HR3, HXK3, RKF1, AT3G57370, AT1G69420, AT5G59490, GPAT6, CYP71B12, AT5G42570, AT1G64870, POLD2, ERF15, AT3G08030, AT3G48410, AT2G27936, AGL21, LOB, XTH9, AT5G23360, SCPL9, HAP13, SP1L1, AT4G00920, MIR169d,
AT1G57840, POLA3, AT1G19430, XXT4, AT5G56460, AT3G43740, ATML1, SNRK2.10, AT1G36225, AT5G50360, AT2G02795, AT5G31702, AT5G50310, AT5G15060, AT1G66830, AT1G29770, AT3G54550, AT1G80470, AT5G43150, AT4G29980, AT5G39895, AT4G18596, HMA3, AT5G14390, AT2G05270,
CIPK25, AT1G77746, AT3G07140, AT5G57070, AT5G48595, YSL6, DRT100, APK, AT2G11405, AT1G15940, TRM18, AT3G59415, AT2G37975, BAT5, CYP705A22, AT4G13530, AT4G04630, DEL2, AT2G36860, DRG1, AT3G30213, AT3G11870, AGP30, AT3G43840, AT5G56430,
AT2G42040, AT3G49030, AT5G27010, AT1G20770, ATK1, RBP47C, PIN1, ACA10, AT2G27260, AT3G29577, AT1G16500, AT2G25800, AT4G32990, AT1G66430, AT5G64120, AT5G61710, AT5G38565, AT1G53282, PIN6, AT2G13140, AT5G50345, PTAC16, AT3G06160, AT1G10280, RBL12,
RIBA2, MAP65-4, LHCB2.3, AT1G14910, UBP22, AT4G27900, AT3G47160, TON1A, SAP5, AT1G35560, MYB120, CNGC6, AT1G36150, AT4G25900, E1 ALPHA, AT3G62430, AT3G52480, ABCB25, AT2G01810, ARI12, AT2G12408, AT3G30839, AT5G25625, AT4G02005, MYB99,
AT3G18020, PREP1, AT2G37890, AT1G62766, AT1G06170, AT3G22072, AT2G17710, PRH75, AT2G30830, AT5G28670, AT1G33890, AT4G37380, CAC2, AT5G26680, AT5G17850, EMB2107, TEL2, AT5G14970, AT5G34828, AT1G63100, AT3G30742, FTSZ1-1, AT1G31670, AT2G13500, AT3G43090,
AT1G47786, AT1G72570, QWRF4, AT3G18900, AT3G18145, AT2G32550, AT3G19740, AT5G63200, PRT1, AT1G53080, GYRA, AT3G30300, AT5G17460, AT5G49380, AT2G34990, AT5G28700, AT5G66180, ABCI14, AT4G11900, AT4G32130, GAMMA-VPE, AT5G17720, PEN2, AT1G43610, AT5G47300,
AT4G30970, AT5G28295, AT5G11400, UMAMIT20, AT5G28250, AT2G27310, FHL, AT4G18320, AT5G44590, AT1G21490, AT1G17350, CRCK2, SYTA, TAP46, AT4G22785, AT5G44540, eIF6B, AT4G09170, AT5G27880, TLP4, XIP1, MEE13, AT4G35320, NF-YB5, AT5G41720,
AT4G40085, MLO15, PUP7, COBL11, AT3G29771, PUB8, AT5G21130, AT2G14090, AT3G28400, AT2G42005, AT2G45360, GILT, AT5G43260, AT5G27944, CCP2, AT5G51880, AMT2, AT4G03813, CDKB1;1, AT5G54930, AT3G13740, MYB6, ESP, AT2G14760, AT4G07454,
AT1G01310, AT1G77700, SAH7, AT2G28320, AT2G44798, AT2G36500, AT4G32960, ABA1, LCR19, AT1G50800, AT1G13000, SUB, AT2G23093, RFL1, KEA1, AT2G11462, AT2G39580, AT5G18490, AT3G17150, SCL13, CPK2, AT2G34340, AT1G75140, BPEp, GAMMA CAL2,
AT1G28810, AT4G04260, AT5G42146, AT2G46600, FQR1, AT5G22794, CM1, bZIP42, AT5G27370, AT1G55805, FRO5, AT4G09130, AT1G12990, KT1, PAP5, AT5G54990, AT4G24130, AT2G29790, AT3G20220, AT5G35735, AT3G09980, AT2G16490, AT2G04305, BBX12, AT5G41250,
AT2G28970, UGP3, ABCG18, AT2G06560, AT1G44224, AT3G22142, AT2G07780, AT4G19580, AL6, AT2G30032, AT5G24370, FUR1, BOR1, AT3G17230, AT1G01471, AT3G60540, AT4G39820, AT1G75090, AT5G53150, AT5G24790, FAB1D, AT4G24110, ABA4, SULTR2;1, AT4G04635,
CYP86A7, EXPA19, EDS5, AT3G49210, ACHT3, AT1G24405, STRS1, BGAL2, PWD, AT2G04100, AT4G39925, PRR5, AT1G10020, OVA6, AT4G24200, MDAR4, KAC1, AT3G56020, AT5G31932, AT1G57540, AT3G11964, AT2G41250, CDC48C, AT4G03610, AT4G21420,
AT2G10253, AT4G10370, emb2204, AT4G31100, SMAP1, BZIP61, AT1G35630, AT5G28935, NAC007, EC1.5, PHT1;1, AT1G79640, AT4G14380, TXND9, AT4G11770, AT5G19880, AT3G45110, AT1G06200, AT4G10220, AT1G09740, ATSYP24, PLC1, AT2G02690, AT1G35220, SLOMO,
KCS13, AT2G14415, AT4G29950, AT5G07800, AT5G25450, AT4G36500, AT5G59990, AT5G04160, AT5G53500, AT2G31370, ST2A, AT3G48900, AT3G24390, PUP5, AT4G30540, DAC, AT5G51950, AT4G01490, AT4G13615, NAC097, TPS8, LUL3, TSD2, AT1G78460, VHA-A1,
AT1G75580, AT4G14970, AT5G56890, EDL2, AT4G08945, AT2G19290, AT1G54050, WNK9, AT2G04280, AT1G60240, AT2G10250, PRMT6, GSTF10, AT5G53420, AT4G04985, AT1G22100, AT3G25600, AT4G13030, AT2G19530, AT1G62350, EDA25, AT2G16405, AT4G24440, AT5G66980, AT4G03160,
URH1, AT5G15780, AT5G46910, AT3G58050, SCRL26, AT3G18235, AT5G63225, AT1G66090, AT3G33009, AT4G07944, AT3G49930, AT4G18030, AT3G59110, MLP43, GLE1, AT1G29965, AT4G09870, VTC4, AT1G59660, AT4G23520, AT5G12360, SWEET11, EMB2247, AT1G57790, AT2G29000,
AT1G60130, SBH1, AT2G13590, AT1G31175, MED8, AT3G33172, AT1G42350, AT4G12334, AT2G20070, KDTA, ADC1, CYP81D1, PP2-A6, AT1G11210, AT3G11500, AT2G05150, CYP71A20, WRKY56, KASI, AL4, AT1G26762, ABCG17, AT4G12370, MIPS1, AT1G50330,
AT5G29890, RTFL6, MYC4, AT1G35210, AT1G36230, AT1G26930, EMB1135, AT1G19650, AT1G12100, AT4G25980, FAS4, AT5G08780, AT3G13980, PEX11D, AT2G23171, AGL93, AT1G29020, DCF, VSR2, TTN8, YUC10, KINESIN-12B, ERF13, SCPL49, bZIP75,
ATGP4, AT4G17900, AT4G18692, AT4G08430, GSL10, AT5G53010, AT2G01160, AT2G04115, MYB66, AT4G23090, AT5G15320, AT5G33420, SERAT2;2, AT2G32280, GRF2, AT2G36815, AT3G62060, AT4G09810, AT1G68670, AT1G77420, SPT, AT4G12850, AT1G76440, AT3G50560, AT1G18720,
PSAE-1, AT4G00753, AT5G38600, PHYLLO, AT1G05894, FAS1, AT2G35360, AIG2, AT5G28237, AT5G12220, QUL2, LDL3, AT5G66800, SSL2, PEX12, GSTU23, AT1G15760, EMB1030, AT3G14360, AT1G78230, SP1L4, AT3G33058, AT1G71980, AT1G15480, ATOEP16-2,
AT1G30282, NRPB7, AT1G70720, ERF4, AT5G35753, AT5G65040, AT3G04200, TIL, AT1G66330, AT3G49540, AT4G10780, AT1G27900, AT2G41730, AT3G12320, AT2G31425, NSH5, AT5G42010, AT1G34392, PXY, AT4G30100, AT1G62305, AT1G20390, AT2G13440, SUVH2, RBCS1A,
SQP2, GATL3, AT5G15000, AT3G57490, LQY1, AT5G51812, AT5G60840, AT4G08093, AT5G38386, AT3G43670, AT2G18740, AT4G21437, HCD1, AT2G41840, AT2G11450, AT3G44160, AT2G04930, AGD5, AT1G49650, AT3G17290, AT2G09810, AT3G44955, CRCK3, AT3G01430, AT4G38900,
GLYR1, AT3G28155, BIN4, AT1G02030, LSM6B, AT3G22160, BBX21, AT4G16442, NAC083, AT2G22030, AT2G33190, AT2G14950, ABCG10, PRR9, AT3G56930, AT1G54955, AT5G22210, AT3G50376, KCO1, AT2G37540, AT2G20360, TT10, POLA2, AT2G04370, AT2G14450,
CSLD3, AT5G59330, AT4G39130, AT3G27980, THY-2, AT1G36360, AT5G43830, CENP-C, AT2G34700, AT4G12220, AT4G21630, TPS3, AT1G05980, DWA2, AT5G22860, AT1G61255, OCT1, AT1G52191, LSH6, AT1G21830, AT2G45220, RMR1, AT1G64180, AT3G43158, AT5G60470,
BPC5, AT5G15240, UKL2, AT5G50500, AT3G29105, AT1G04140, AT2G10965, AT3G11860, AT2G39020, AT3G20300, AT4G05595, ATM, AT5G40830, AT1G76360, AT1G06990, GPX1, AT4G06538, AT1G20065, PERK1, AT5G19350, AT4G29200, KLCR1, AT5G52130, AT1G25988, AT1G33855,
CM3, AT1G14730, AT4G35655, AT3G57940, AT3G24420, AGL14, AT2G31540, ACR7, AT3G50270, GER3, AT2G20250, AT5G25360, AT3G22410, TT8, AT4G30460, ATR2, AT3G22550, MIR319b, PGM, AT4G19150, AT3G51750, AT2G35738, AT5G64130, ZML1, NADP-ME3,
AGP5, AT3G48770, AT3G11415, AT2G29060, CYP714A2, AT4G38340, CLE44, ADK2, GH3.3, AT3G31420, PLA-I{beta]2, AT1G08440, AT1G57760, AT1G30430, AT1G80290, AT3G32389, AT4G06549, MIR319a, AT2G32840, AT1G61660, ACX1, AT3G30751, AT1G35640, AT4G14746, HSP17.6II,
AT3G17130, AT1G09920, AT3G43291, AT1G25480, AT2G35310, AT3G29734, UBL5, AT3G50180, AT2G41800, AT2G45020, AT1G72130, AT1G55950, KCO6, CYN, AT1G64572, FLA2, CSN5B, AT1G69610, WVD2, AT4G16750, AT1G31090, AT1G71000, MHX, MTN1, RBL4,
AT4G03810, AT2G10608, AT2G05540, AT4G05380, eIF4E3, NLM1, AT1G12340, PDIL1-4, AT4G07770, AT3G15920, MTACP-1, AT5G07980, AT1G17830, AT1G51240, TPS02, AT1G28260, NPQ6, AT1G34440, AT1G43145, AT1G71866, AT3G56770, HK1, QPT, AT2G16505, AT5G21125,
FLA12, AT5G04030, MSI3, AT3G42550, AT1G14940, PEPR2, NBR1, AT1G44094, AT3G09950, AT1G70740, GolS4, AT3G42203, CYP86C4, AT2G35140, AT1G66245, AT5G44950, bHLH071, AT4G06646, AT1G79245, AT5G59100, KNAT5, AT5G07260, AT5G17910, KAT1, LGO,
PIL6, AT5G52280, GLR3.5, UPL1, AT1G67300, BHLH32, AT3G03930, AT2G45090, AT4G02620, AT1G05870, AT1G55030, AT5G18310, AT5G15570, PYL7, AT2G02835, VRN1, AT1G68680, AT1G16260, SNZ, ATG8G, HDG1, AT5G48480, LRX3, AT4G22860, PYL10,
AT5G39250, DML2, AT1G52650, SETH6, AT1G80720, AT2G04852, AT1G62975, ATJ1, AT4G23040, AT3G30750, AT5G56960, SWEET4, HCF244, AT1G56385, FLP1, LpxK, AT5G64690, AT3G19030, SARD1, LSM3B, AT1G43150, AT2G32190, AT3G29643, AT2G15345, AT2G18196
